Organism: Mus musculus
Source: Gene Ontology annotations
Aspect: biological process
Evidence codes: IBA biological aspect of ancestor; IDA direct assay; IEA electronic annotation; IMP mutant phenotype; ISO sequence orthology; ISS sequence or structural similarity

Genes annotated directly (22):
- Aktip (AKT interacting protein): involved in, IBA
- Arrdc4 (arrestin domain containing 4): acts upstream of or within, ISO | involved in, IEA; ISO
- Fbxw7 (F-box and WD-40 domain protein 7): involved in, ISS
- Hectd1 (HECT domain E3 ubiquitin protein ligase 1): acts upstream of or within, IDA (has input Hsp90aa1; has output PR:000044494) PMID:22431752; IDA (has input UniProtKB:Q69ZR2; has output PR:000044487) PMID:22431752; IMP (has input Hsp90aa1; has output PR:000044494) PMID:22431752; IMP (occurs in head mesenchyme; has input Hsp90aa1; has output PR:000044494) PMID:22431752
- Peli3 (pellino 3): acts upstream of or within, IDA PMID:23892723 | involved in, IBA
- Pnkp (polynucleotide kinase 3'- phosphatase): involved in, IDA PMID:26774286
- Rnf115 (ring finger protein 115): involved in, IDA PMID:23418353
- Rnf126 (ring finger protein 126): involved in, IDA PMID:23418353
- Rnf186 (ring finger protein 186): involved in, ISS; IBA; IEA; ISO
- Skp2 (S-phase kinase-associated protein 2): involved in, IDA PMID:22464731; IEA; ISO
- Smurf1 (SMAD specific E3 ubiquitin protein ligase 1): acts upstream of or within, IMP PMID:37330913
- Traf2 (TNF receptor-associated factor 2): involved in, IDA PMID:28489822; ISS; IEA; ISO
- Traf6 (TNF receptor-associated factor 6): involved in, IDA PMID:16252010; IEA; ISO
- Trim56 (tripartite motif-containing 56): involved in, IDA PMID:21074459
- Trim65 (tripartite motif-containing 65): involved in, IDA (has input Ifih1) PMID:28031478; IEA; ISO
- Ube2e2 (ubiquitin-conjugating enzyme E2E 2): involved in, IBA; IEA; ISO
- Ube2e3 (ubiquitin-conjugating enzyme E2E 3): involved in, ISS; IBA; IEA; ISO
- Ube2n (ubiquitin-conjugating enzyme E2N): involved in, IDA PMID:22424771; IDA PMID:28039360; ISS; IBA; 1 more
- Ube2v1 (ubiquitin-conjugating enzyme E2 variant 1): involved in, ISS; IBA; ISO
- Ube2v2 (ubiquitin-conjugating enzyme E2 variant 2): involved in, IBA
- Wwp2 (WW domain containing E3 ubiquitin protein ligase 2): involved in, IMP PMID:19997087
- Xiap (X-linked inhibitor of apoptosis): involved in, IEA

Genes annotated directly: acts upstream of or within, ISO (15):
Trim60, Chek2, Atm, Ate1, Tarbp2, H2ax, Tab2, Nagk, Trim55, Sqstm1, Zdhhc5, Btrc, Nod2, Sesn2, Dusp22

Genes annotated directly: involved in, ISS; IEA; ISO (21):
Arih2, Cbl, Hltf, Itch, Kcmf1, Magel2, Mul1, Peli1, Prkn, Prpf19, Rnf152, Rnf5, Rnf8, Stub1, Trim27, Trim69, Ube2b, Ube2g1, Ube2o, Ube2t, Zfp91

Genes annotated directly: involved in, ISS; ISO (11):
Nedd4 Ube2s Cdkn2a Rnf213 Rnf135 Zfp598 Rnf4 Peli2 Cblb Trim21 Rnf168

Genes annotated directly: involved in, IEA; ISO (8):
- Marchf5 (membrane associated ring-CH-type finger 5)
- Rbx1 (ring-box 1)
- Rnf167 (ring finger protein 167)
- Traf3ip2 (TRAF3 interacting protein 2)
- Trim3 (tripartite motif-containing 3)
- Trim32 (tripartite motif-containing 32)
- Trim8 (tripartite motif-containing 8)
- Ubr2 (ubiquitin protein ligase E3 component n-recognin 2)

Genes annotated directly: involved in, ISO (8):
- Bfar (bifunctional apoptosis regulator)
- Rnf39 (ring finger protein 39)
- Trim12c (tripartite motif-containing 12C)
- Trim30a (tripartite motif-containing 30A)
- Trim30c (tripartite motif-containing 30C)
- Trim30d (tripartite motif-containing 30D)
- Trim31 (tripartite motif-containing 31)
- Trim5 (tripartite motif-containing 5)

GO term: protein K63-linked ubiquitination
A protein ubiquitination process in which a polymer of ubiquitin, formed by linkages between lysine residues at position 63 of the ubiquitin monomers, is added to a protein. K63-linked ubiquitination does not target the substrate protein for degradation, but is involved in several pathways, notably as a signal to promote error-free DNA postreplication repair.
Identifier: GO:0070534
Synonyms: protein K63-linked polyubiquitination
Parent terms: is a protein polyubiquitination
